Kinase: DYRK3 (dual specificity tyrosine phosphorylation regulated kinase 3)
Species: Homo sapiens
Database: KEA3, BioGRID 2021 library
Content: binding partners from BioGRID

Interacting proteins (9):
- PRNP (prion protein (Kanno blood group))
- CIT (citron rho-interacting serine/threonine kinase)
- SORL1 (sortilin related receptor 1)
- NEDD4L (NEDD4 like E3 ubiquitin protein ligase)
- GORASP2 (golgi reassembly stacking protein 2)
- FBXO25 (F-box protein 25)
- EGFR (epidermal growth factor receptor)
- SMU1 (SMU1 DNA replication regulator and spliceosomal factor)
- NEK4 (NIMA related kinase 4)
